Head vertex, Eye
Drosophila melanogaster, singleCellBase

Papers: Identification of genomic enhancers through spatial integration of single-cell transcriptomics and epigenomics
Tissue: Eye

Markers, PMID 32431014 (10):
- oc (ocelliless)
- sog (short gastrulation)
- yellow-e3 (yellow-e3)
- Ance (Angiotensin converting enzyme)
- dve (defective proventriculus)
- D (Dichaete)
- Ance-2 (Ance-2)
- gsb (gooseberry)
- CG13041 (uncharacterized protein)
- CG9782 (uncharacterized protein)
